# CDP-glycerol diphosphatase activity

Organism: Homo sapiens
Source: Gene Ontology annotations
Aspect: molecular function
Evidence codes: IBA biological aspect of ancestor; IDA direct assay; IEA electronic annotation

Catalysis of the reaction: CDP-glycerol + H2O = sn-glycerol 3-phosphate + CMP + 2 H+.

Genes annotated directly (1):
- ADPRM (ADP-ribose/CDP-alcohol diphosphatase, manganese dependent): enables, IDA PMID:25692488; IEA; IBA

Identifier: GO:0047734
Synonyms: CDP-glycerol pyrophosphatase activity
Parent terms: is a pyrophosphatase activity
